microRNA set: Slc9a7
Species: Mus musculus
Database: miEAA, miRTarBase mature

microRNAs (1):
mmu-miR-124-3p
